response to intra-S DNA damage checkpoint signaling
Bos taurus, Gene Ontology annotations

A process that occurs in response to signals generated as a result of intra-S DNA damage checkpoint signaling.

Identifier: GO:0072429
Synonyms: intra-S DNA damage checkpoint effector process; response to signal involved in intra-S DNA damage checkpoint
Parent terms: is a response to DNA damage checkpoint signaling
Aspect: biological process
Evidence codes: IEA electronic annotation

Genes annotated directly (1):
- FBH1 (F-box DNA helicase 1): involved in, IEA
